Phenotype: Hypertrophic auricular cartilage
Species: Homo sapiens
Database: Human Phenotype Ontology gene annotations
Identifier: HP:0008608
Parent terms: is a Abnormal pinna morphology

Genes with this phenotype in their diseases (1):
- SLC26A2 (solute carrier family 26 member 2): diastrophic dysplasia (OMIM:222600)
